# MP_INCREASED_SUSCEPTIBILITY_TO_INDUCED_PANCREATITIS

Organism: Mus musculus
Source: MSigDB 2026.2.Mm, Mammalian Phenotype Ontology

more likely than normal to develop an inflammatory response, or an increased inflammatory response in the pancreatic tissue after experimental manipulation

Members (17):
Aqp12, Cel, Ctrb1, Ctrc, Cuzd1, F2rl1, Il1rl1, Mir216a, Mir216b, Mir217, Pax6, Pzp, Sec16a, Slc39a5, Sycn, Tlr5, Ttc39aos1

Exact source: MP:0004761
